Organism: Homo sapiens
Source: Alliance of Genome Resources disease annotations
Evidence codes: IAGP association of genotype and phenotype; IEA electronic annotation; IEP expression pattern

Associated genes (9):
- ALPG (alkaline phosphatase, germ cell): implicated via orthology, IEA based on PHO8 (Sce)
- ALPI (alkaline phosphatase, intestinal): implicated via orthology, IEA based on PHO8 (Sce)
- ALPL (alkaline phosphatase, biomineralization associated): implicated via orthology, IEA based on PHO8 (Sce)
- ALPP (alkaline phosphatase, placental): implicated via orthology, IEA based on PHO8 (Sce)
- BRAF (B-Raf proto-oncogene, serine/threonine kinase): implicated, IAGP PMID:19289622
- CCND2 (cyclin D2): marker, IEP PMID:17167184
- CDKN2A (cyclin dependent kinase inhibitor 2A): implicated, IAGP PMID:9554401
- MGP (matrix Gla protein): marker, IEP PMID:1399132
- PDPN (podoplanin): marker, IEP PMID:16718353

Further genes annotated to more specific terms (29):
DNAAF1, FGFR2, JUP, PCNA, CHEK2, FHIT, POU5F1, RB1, SMAD4, XRCC1, TSPY1, KCNE1, PDGFRA, KCNQ1, FASLG, ZNF354A, TYMP, INSR, PLAAT3, FAS, VEGFA, PRMT5, KIT, ST14, KRAS,
AMHR2, HRAS, INHA, HMBS

Disease: germinoma
A germ cell cancer that lacks histologic differentiation. It usually refers to a tumor in the brain.
Identifier: DOID:3304
Synonyms: germinomas
Parent terms: is a brain cancer; is a germ cell cancer
Child terms with annotated genes: seminoma (32); dysgerminoma (6)
